outward rectifier potassium channel activity (GO:0015271)
Danio rerio, FishEnrichr library GO Molecular Function 2018

Set type: genes annotated to a Gene Ontology molecular function

Genes (13):
kcnma1b pkd2 kcnk2b kcnd3 kcnt1a kcnk1a kcnk18 kcna3a kcnd2 kcnk2a si:dkey-21e5 kcnk5b kcnt2a
